Organism: Mus musculus
Source: TFLink, small- and large-scale evidence (part 3 of 4)

Targets, continued:
Mgst2, Mgst3, Mia2, Mia3, Mib1, Mib2, Mical1, Mical2, Micall2, Micos10, Micos13, Micu1, Micu2, Micu3, Mid1, Mid1ip1, Mid2, Mideas, Midn, Mief1, Mien1, Mier2, Mif, Mif4gd, Miga2,
Miip, Milr1, Mims1, Mims2, Minar1, Mindy1, Mindy2, Mindy3, Mink1, Minpp1, Mios, Mipep, Mipol1, Mis12, Mis18a, Mis18bp1, Misfa, Misp3, Mitd1, Mitf, Mix23, Mixl1, Mki67, Mkks, Mknk1,
Mknk2, Mkrn1, Mkrn2, Mks1, Mkx, Mlec, Mlf1, Mlf2, Mlh1, Mlh3, Mlkl, Mllt1, Mllt10, Mllt11, Mllt3, Mlph, Mlst8, Mlx, Mlxipl, Mmaa, Mmab, Mmachc, Mmadhc, Mmd, Mme,
Mmgt2, Mmp16, Mmp17, Mmp23, Mmp24, Mmp28, Mmp8, Mmp9, Mms19, Mms22l, Mmut, Mn1, Mnat1, Mnd1, Mndal, Mnmip1, Mns1, Mnt, Mnx1, Moap1, Mob1a, Mob1b, Mob2, Mob3a, Mob3b,
Mob3c, Mob4, Mocos, Mocs1, Mocs2, Mogat1, Mogs, Mok, Mon1a, Mon1b, Mon2, Morc2a, Morc3, Morc4, Morf4l1, Morf4l2, Morn1, Morn2, Morn5, Mospd2, Mospd3, Mpc1, Mpc2, Mpdu1, Mpdz,
Mpg, Mphosph10, Mphosph6, Mphosph8, Mphosph9, Mpi, Mplkip, Mpnd, Mpo, Mpp1, Mpp2, Mpp3, Mpp4, Mpp7, Mppe1, Mpped1, Mpped2, Mprip, Mpst, Mpv17, Mpv17l, Mpv17l2, Mpz, Mpzl1, Mpzl3,
Mrap2, Mras, Mrc2, Mre11a, Mrfap1, Mrgbp, Mrgpre, Mri1, Mrm1, Mrm2, Mrm3, Mrnip, Mro, Mroh1, Mroh5, Mroh8, Mrpl1, Mrpl10, Mrpl11, Mrpl12, Mrpl13, Mrpl14, Mrpl15, Mrpl16, Mrpl17,
Mrpl19, Mrpl2, Mrpl20, Mrpl21, Mrpl22, Mrpl23, Mrpl24, Mrpl27, Mrpl28, Mrpl3, Mrpl30, Mrpl32, Mrpl33, Mrpl34, Mrpl35, Mrpl36, Mrpl37, Mrpl38, Mrpl39, Mrpl40, Mrpl41, Mrpl42, Mrpl43, Mrpl44, Mrpl45,
Mrpl48, Mrpl49, Mrpl50, Mrpl51, Mrpl52, Mrpl53, Mrpl55, Mrpl57, Mrpl58, Mrpl9, Mrps10, Mrps12, Mrps14, Mrps15, Mrps16, Mrps17, Mrps18a, Mrps18b, Mrps18c, Mrps2, Mrps21, Mrps22, Mrps23, Mrps24, Mrps25,
Mrps26, Mrps27, Mrps28, Mrps30, Mrps31, Mrps33, Mrps34, Mrps35, Mrps5, Mrps6, Mrps7, Mrps9, Mrrf, Mrs2, Mrtfa, Ms4a1, Ms4a14, Ms4a19, Ms4a4b, Ms4a4c, Ms4a4d, Ms4a6b, Ms4a6c, Ms4a7, Msantd2,
Msantd3, Msc, Msgn1, Msh2, Msh3, Msh4, Msh5, Msh6, Msi1, Msi2, Msl1, Msl2, Msl3, Msl3l2, Msmo1, Msn, Msrb1, Msrb2, Msrb3, Mst1, Msto1, Msx1, Msx2, Msx3, Mt-Cyb,
Mt1, Mt3, Mta2, Mta3, Mtap, Mtarc2, Mtbp, Mtch1, Mtch2, Mtcl2, Mtcl3, Mtco1, Mtcp1, Mtdh, Mterf2, Mterf3, Mterf4, Mtf1, Mtf2, Mtfmt, Mtfr2, Mtg1, Mtg2, Mthfd1, Mthfd1l,
Mthfd2l, Mthfs, Mthfsd, Mthfsl, Mtif2, Mtif3, Mtln, Mtmr10, Mtmr12, Mtmr14, Mtmr2, Mtmr3, Mtmr4, Mtmr6, Mtmr9, Mtnap1, Mtnd1, Mtnd2, Mtnd3, Mtnd4, Mtnd4l, Mtnd5, Mtnd6, Mtnr1b, Mto1,
Mtor, Mtpap, Mtpn, Mtr, Mtres1, Mtrex, Mtrf1, Mtrf1l, Mtrr, Mttp, Mturn, Mtus1, Mtus2, Mtx1, Mtx2, Mtx3, Muc1, Mul1, Mus81, Mutyh, Mvb12a, Mvb12b, Mvd, Mvk, Mvp,
Mx1, Mxd4, Mxi1, Mxra8, Myadm, Myadml2, Myb, Mybbp1a, Mybl2, Mybpc2, Myc, Mycbp, Mycbp2, Mycl, Mycn, Myd88, Myef2, Myg1, Myh10, Myh11, Myh9, Myl12a, Myl12b, Myl3, Myl4,
Myl6, Myl6b, Mylip, Mylpf, Mynn, Myo10, Myo15a, Myo18a, Myo1b, Myo1c, Myo1d, Myo1e, Myo1f, Myo1g, Myo1h, Myo5b, Myo6, Myo7a, Myo9a, Myo9b, Myocd, Myorg, Myrf, Mysm1, Myzap,
Mzb1, Mzf1, Mzt1, Mzt2, N4bp1, N4bp2, N4bp2l1, N4bp2l2, N4bp3, Naa10, Naa12, Naa15, Naa16, Naa20, Naa25, Naa30, Naa35, Naa38, Naa50, Naa60, Naa80, Naaa, Nab1, Nab2, Nabp1,
Nabp2, Nacc1, Nacc2, Nadk, Nadk2, Nadsyn1, Nae1, Naf1, Naga, Nagk, Naglu, Nagpa, Nags, Naif1, Nalf1, Nalf2, Nampt, Nanp, Nans, Nap1l1, Nap1l3, Nap1l4, Napa, Napepld, Napg,
Naprt, Napsa, Narf, Nars1, Nars2, Nasp, Nat10, Nat2, Nat8f1, Nat9, Natd1, Nav1, Nav2, Nav3, Naxd, Naxe, Nbas, Nbea, Nbeal1, Nbeal2, Nbl1, Nbn, Nbr1, Ncald, Ncapd2,
Ncapg, Ncapg2, Ncaph, Ncaph2, Ncbp2, Ncbp2as2, Ncbp3, Ncdn, Nceh1, Ncf1, Ncf2, Ncf4, Nck1, Nck2, Nckap1l, Nckap5, Nckipsd, Ncln, Ncoa2, Ncoa4, Ncoa5, Ncoa6, Ncoa7, Ncor2, Ncs1,
Ncstn, Ndc1, Ndc80, Nde1, Ndel1, Ndfip1, Ndfip2, Ndnf, Ndor1, Ndrg1, Ndrg3, Ndrg4, Ndufa1, Ndufa10, Ndufa11, Ndufa12, Ndufa13, Ndufa2, Ndufa5, Ndufa6, Ndufa7, Ndufa8, Ndufa9, Ndufab1, Ndufaf1,
Ndufaf3, Ndufaf4, Ndufaf5, Ndufaf6, Ndufaf7, Ndufaf8, Ndufb10, Ndufb2, Ndufb3, Ndufb4, Ndufb5, Ndufb6, Ndufb7, Ndufb8, Ndufb9, Ndufc1, Ndufc2, Ndufs1, Ndufs2, Ndufs3, Ndufs4, Ndufs5, Ndufs6, Ndufs7, Ndufs8,
Ndufv1, Ndufv2, Ndufv3, Neb, Nebl, Necab2, Necap1, Necap2, Nedd1, Nedd4, Nedd4l, Nedd8, Nedd9, Nefh, Nefl, Nefm, Negr1, Neil1, Neil3, Nek1, Nek11, Nek2, Nek3, Nek4, Nek6,
Nek7, Nek8, Nek9, Nelfa, Nelfb, Nelfcd, Nelfe, Nell1, Nell2, Nemf, Nemp1, Nemp2, Nes, Net1, Neto1, Neu1, Neu2, Neu3, Neurl1b, Neurl2, Neurl3, Neurl4, Neurod2, Neurod4, Neurog1,
Nexmif, Nexn, Nf2, Nfam1, Nfasc, Nfat5, Nfatc2, Nfatc2ip, Nfatc3, Nfe2l1, Nfia, Nfic, Nfil3, Nfix, Nfkb1, Nfkb2, Nfkbia, Nfkbib, Nfkbid, Nfkbie, Nfkbil1, Nfkbiz, Nfrkb, Nfs1, Nfu1,
Nfx1, Nfxl1, Nfya, Nfyb, Nfyc, Ngb, Ngdn, Ngef, Ngly1, Ngrn, Nherf1, Nhlrc3, Nhp2, Nhsl2, Niban2, Niban3, Nicn1, Nicol1, Nid2, Nif3l1, Nifk, Nim1k, Ninj2, Ninl, Nip7,
Nipa2, Nipal1, Nipal2, Nipal3, Nipal4, Nipbl, Nipsnap1, Nipsnap2, Nit1, Nit2, Nkain1, Nkain2, Nkain3, Nkap, Nkapd1, Nkapl, Nkd1, Nkiras1, Nkiras2, Nkrf, Nktr, Nkx1-1, Nkx1-2, Nkx2-1, Nkx2-2,
Nkx2-3, Nkx2-4, Nkx2-5, Nkx2-9, Nkx6-1, Nkx6-3, Nle1, Nlgn1, Nlgn2, Nlk, Nln, Nlrc3, Nlrc4, Nlrp10, Nlrp1b, Nlrp3, Nlrx1, Nmbr, Nme1, Nme2, Nme3, Nme5, Nme7, Nmi, Nmnat1,
Nmnat2, Nmral1, Nmrk1, Nmt1, Nmt2, Nmu, Noa1, Noazfp, Nob1, Noc2l, Noc3l, Noc4l, Noct, Nod1, Nod2, Nog, Nol10, Nol11, Nol12, Nol3, Nol4, Nol4l, Nol6, Nol7, Nol8,
Nol9, Nolc1, Nom1, Nomo1, Nono, Nop10, Nop14, Nop16, Nop2, Nop53, Nop56, Nop58, Nopchap1, Nos1, Nos1ap, Nosip, Notch1, Notum, Nox1, Npas2, Npas4, Npat, Npc1, Npc2, Npdc1,
Npepl1, Npff, Nphp1, Nphp3, Nphp4, Nphs2, Npl, Nploc4, Npm1, Npm3, Npnt, Nppc, Npr1, Npr2, Npr3, Nprl2, Nprl3, Nptn, Nptx1, Nptxr, Npw, Npy, Npy1r, Npy2r, Npy5r,
Nqo1, Nr1d1, Nr1d2, Nr1h2, Nr1h3, Nr2c1, Nr2c2, Nr2c2ap, Nr2e1, Nr2f1, Nr2f2, Nr3c2, Nr4a1, Nr4a2, Nr4a3, Nr5a1, Nr6a1, Nrarp, Nras, Nrbf2, Nrbp1, Nrbp2, Nrcam, Nrdc, Nrde2,
Nrf1, Nrg3, Nrg4, Nrgn, Nrk, Nrm, Nrn1, Nrp1, Nrp2, Nrros, Nrtn, Nrxn1, Nrxn2, Nrxn3, Nsa2, Nsd2, Nsd3, Nsfl1c, Nsg1, Nsl1, Nsmaf, Nsmce1, Nsmce2, Nsmce3, Nsmce4a,
Nsrp1, Nsun2, Nsun3, Nsun4, Nsun5, Nsun6, Nsun7, Nt5c, Nt5c1a, Nt5c2, Nt5c3, Nt5c3b, Nt5dc1, Nt5dc3, Nt5e, Nt5m, Ntan1, Ntaq1, Ntf3, Nthl1, Ntm, Ntmt1, Ntn1, Ntn3, Ntn4,
Ntng1, Ntng2, Ntrk1, Ntrk2, Ntrk3, Ntsr1, Nuak1, Nuak2, Nub1, Nubp1, Nubp2, Nubpl, Nucb1, Nucb2, Nucks1, Nucleolin, Nudcd2, Nudcd3, Nudt1, Nudt13, Nudt14, Nudt16, Nudt16l1, Nudt17, Nudt18,
Nudt19, Nudt2, Nudt21, Nudt3, Nudt5, Nudt6, Nudt8, Nudt9, Nuf2, Nufip1, Nufip2, Nuggc, Numb, Numbl, Nup107, Nup133, Nup153, Nup155, Nup160, Nup188, Nup205, Nup214, Nup35, Nup37, Nup42,
Nup43, Nup50, Nup54, Nup58, Nup62cl, Nup85, Nup88, Nup93, Nus1, Nusap1, Nutf2, Nvl, Nwd2, Nxf1, Nxf2, Nxn, Nxnl2, Nxpe3, Nxph1, Nxph2, Nxph4, Nxt2, Nyap1, Oacyl, Oard1,
Oas1b, Oas1c, Oas3, Oasl1, Oasl2, Oat, Oaz1, Obi1, Obscn, Obsl1, Ocel1, Ociad1, Odad1, Odad3, Odad4, Odaph, Odc1, Odf2, Odf2l, Odr4, Ofd1, Oga, Ogdh, Ogdhl, Ogfod1,
Ogfod2, Ogfr, Ogfrl1, Ogg1, Ogt, Oip5, Ola1, Olfm3, Olfml2b, Olfml3, Olig2, Olig3, Oma1, Onecut1, Onecut2, Onecut3, Oosp1, Opa1, Opa3, Opcml, Oprk1, Oprm1, Optc, Optn, Or10aa1,
Or11m3, Or2v1, Or52n4, Orai1, Orai2, Orai3, Orc1, Orc2, Orc3, Orc4, Orc5, Orc6, Orm1, Ormdl2, Ormdl3, Os9, Osbp, Osbp2, Osbpl10, Osbpl11, Osbpl1a, Osbpl2, Osbpl3, Osbpl5, Osbpl6,
Osbpl7, Osbpl8, Osbpl9, Oscp1, Oser1, Osgep, Osgepl1, Osgin1, Osm, Osmr, Osr1, Osr2, Ost4, Ostc, Ostf1, Ostm1, Otop1, Otop2, Otop3, Otp, Otub1, Otub2, Otud3, Otud4, Otud6b,
Otulin, Otulinl, Otx1, Ovca2, Ovol1, Ovol2, Oxa1l, Oxct1, Oxct2a, Oxct2b, Oxld1, Oxnad1, Oxr1, Oxsm, Oxsr1, Oxtr, P2rx1, P2rx2, P2rx3, P2rx4, P2rx5, P2ry10, P2ry10b, P2ry12, P2ry13,
P2ry14, P2ry2, P3h1, P3h2, P3h3, P4ha1, P4ha2, P4ha3, P4hb, P4htm, Pa2g4, Pabir1, Pabpc1, Pabpc4, Pabpn1, Pacc1, Pacrg, Pacrgl, Pacs1, Pacs2, Pacsin1, Pacsin2, Pacsin3, Padi2, Paf1,
Pafah1b1, Pafah1b2, Pafah1b3, Pafah2, Pag1, Pagr1a, Paics, Paip1, Paip2, Paip2b, Pak1ip1, Pak2, Pak4, Pak6, Pakap, Palb2, Palld, Palmd, Pals2, Pam, Pam16, Pan2, Pan3, Pank1, Pank3,
Pank4, Panx1, Panx2, Paox, Papln, Papola, Papolb, Papolg, Pappa, Papss1, Paqr3, Paqr4, Paqr5, Paqr7, Paqr8, Paqr9, Pard3, Pard3b, Pard6a, Parg, Park7, Parl, Parm1, Parn, Parp10,
Parp11, Parp12, Parp14, Parp2, Parp3, Parp4, Parp6, Parp8, Parp9, Parpbp, Pars2, Parva, Parvb, Parvg, Pask, Pate2, Patj, Patl1, Patl2, Patz1, Pax1, Pax2, Pax3, Pax5, Pax6,
Pax7, Pax8, Pax9, Paxbp1, Paxip1, Paxx, Pbdc1, Pbk, Pbrm1, Pbx2, Pbx3, Pcbd2, Pcbp1, Pcbp2, Pcca, Pccb, Pcdh1, Pcdh10, Pcdh11x, Pcdh15, Pcdh17, Pcdh18, Pcdh19, Pcdh7, Pcdh8,
Pcdh9, Pcdha11, Pcdha3, Pcdha4, Pcdha5, Pcdhga10, Pcdhga4, Pcdhga5, Pcdhga7, Pcdhgb2, Pcdhgb5, Pcdhgb7, Pcdhgc4, Pced1a, Pced1b, Pcf11, Pcgf1, Pcgf3, Pcgf5, Pcgf6, Pcid2, Pcif1, Pck2, Pclaf, Pcm1,
Pcmt1, Pcmtd1, Pcmtd2, Pcna, Pcnp, Pcnt, Pcnx2, Pcnx3, Pcnx4, Pcp4, Pcsk1, Pcsk4, Pcsk6, Pcsk7, Pcsk9, Pctp, Pcx, Pcyox1, Pcyox1l, Pcyt1a, Pcyt2, Pdap1, Pdcd10, Pdcd11, Pdcd2,
Pdcd2l, Pdcd5, Pdcd6, Pdcd6ip, Pdcd7, Pdcl, Pdcl3, Pde10a, Pde11a, Pde12, Pde1b, Pde3a, Pde4a, Pde4b, Pde4d, Pde4dip, Pde5a, Pde7b, Pde8a, Pde8b, Pdf, Pdgfa, Pdgfc, Pdgfra, Pdhb,
Pdhx, Pdia4, Pdk1, Pdk2, Pdk3, Pdlim2, Pdlim3, Pdlim4, Pdlim5, Pdp1, Pdp2, Pdrg1, Pds5a, Pds5b, Pdss1, Pdss2, Pdx1, Pdxdc1, Pdxk, Pdxp, Pdzd11, Pdzd2, Pdzd7, Pdzrn3, Pea15a,
Peak1, Pear1, Pebp1, Pecam1, Pecr, Peds1, Pef1, Peli1, Peli2, Pelo, Pelp1, Pemt, Penk, Pepd, Pepf, Per1, Per2, Perm1, Perp, Pes1, Pet100, Pet117, Pex1, Pex10, Pex11b,
Pex11g, Pex12, Pex13, Pex14, Pex16, Pex19, Pex26, Pex3, Pex5, Pex5l, Pex6, Pex7, Pfas, Pfdn1, Pfdn2, Pfdn4, Pfdn5, Pfdn6, Pfkfb1, Pfkfb2, Pfkfb3, Pfkfb4, Pfkl, Pfkp, Pfn1,
Pfn4, Pfpl, Pgam1, Pgam5, Pgap1, Pgap2, Pgap3, Pgap4, Pgap6, Pgbd5, Pgd, Pgf, Pgghg, Pggt1b, Pgk1, Pgls, Pglyrp1, Pglyrp2, Pgm1, Pgm2, Pgm2l1, Pgm5, Pgp, Pgpep1l, Pgrmc1,
Phactr2, Phactr4, Phax, Phb1, Phb2, Pheta2, Phf1, Phf11a, Phf11b, Phf12, Phf14, Phf19, Phf2, Phf20, Phf20l1, Phf21a, Phf21b, Phf23, Phf24, Phf3, Phf5a, Phf6, Phf7, Phf8, Phgdh,
Phip, Phka1, Phkg2, Phlda1, Phlda2, Phlda3, Phldb2, Phldb3, Phlpp1, Phlpp2, Phospho1, Phospho2, Phox2b, Phpt1, Phrf1, Phtf1, Phtf2, Phxr2, Phyh, Phyhip, Pi4k2a, Pi4ka, Pianp, Pias1, Pias2,
Pias3, Pias4, Picalm, Pick1, Pidd1, Pierce2, Piezo1, Piezo2, Pif1, Pigb, Pigc, Pigf, Pigg, Pigh, Pigk, Pigl, Pigm, Pign, Pigo, Pigp, Pigq, Pigs, Pigt, Pigu, Pigv,
Pigx, Pigyl, Pigz, Pih1d1, Pih1d2, Pik3ap1, Pik3c2a, Pik3c2b, Pik3c3, Pik3ca, Pik3cd, Pik3cg, Pik3ip1, Pik3r1, Pik3r2, Pik3r3, Pik3r4, Pik3r5, Pik3r6, Pikfyve, Pim2, Pim3, Pimreg, Pin1, Pin4,
Pink1, Pinlyp, Pinx1, Pip4k2a, Pip4k2b, Pip4k2c, Pip4p1, Pip5k1a, Pip5k1b, Pip5k1c, Pip5kl1, Pipox, Pira13, Pirb, Pisd, Pithd1, Pitpna, Pitpnc1, Pitpnm1, Pitpnm2, Pitpnm3, Pitrm1, Pitx1, Pitx2, Pitx3,
Pja1, Pja2, Pkd1, Pkd1l2, Pkd1l3, Pkd2l2, Pkdcc, Pkdrej, Pkib, Pkm, Pkmyt1, Pkn1, Pkn2, Pkn3, Pknox1, Pknox2, Pkp1, Pla2g15, Pla2g4a, Pla2g6, Plaa, Plaat1, Plaat5, Plac8, Plag1,
Plagl1, Plagl2, Plat, Plau, Plaur, Plbd1, Plcb1, Plcb2, Plcb4, Plch1, Plch2, Plcl2, Plcxd1, Plcxd2, Pld1, Pld3, Pld4, Pld5, Plec, Plek, Plek2, Plekha1, Plekha2, Plekha4, Plekhb2,
Plekhf1, Plekhf2, Plekhg1, Plekhg2, Plekhg3, Plekhg4, Plekhg5, Plekhh1, Plekhh3, Plekhj1, Plekhm1, Plekhm2, Plekhm3, Plekho1, Plgrkt, Plin2, Plin3, Plk1, Plk2, Plk3, Plk4, Plk5, Plod3, Plpbp, Plpp1,
Plpp3, Plpp4, Plpp5, Plppr1, Plppr3, Plppr4, Plrg1, Pls1, Plscr1, Plscr2, Plscr3, Plxdc1, Plxdc2, Plxna1, Plxna4, Plxnb2, Plxnc1, Plxnd1, Pmaip1, Pmel, Pml, Pmm1, Pmp22, Pmpca, Pmpcb,
Pms1, Pms2, Pnisr, Pnkd, Pnkp, Pnma1, Pnma2, Pnmt, Pnn, Pno1, Pnp, Pnpla2, Pnpla3, Pnpla6, Pnpla7, Pnpla8, Pnpo, Pnpt1, Pnrc1, Pnrc2, Poc1a, Poc1b, Poc5, Podn, Podxl,
Podxl2, Pofut2, Pofut4, Pogk, Poglut1, Poglut2, Pogz, Pola1, Pola2, Polb, Pold1, Pold2, Pold3, Pold4, Poldip2, Poldip3, Pole2, Pole3, Pole4, Polg, Polg2, Poli, Polk, Poll, Polm,
Polq, Polr1a, Polr1b, Polr1d, Polr1e, Polr1f, Polr1g, Polr1h, Polr1has, Polr2a, Polr2b, Polr2c, Polr2d, Polr2e, Polr2f, Polr2g, Polr2h, Polr2i, Polr2j, Polr2k, Polr2m, Polr3a, Polr3b, Polr3c, Polr3d,
Polr3e, Polr3f, Polr3gl, Polr3k, Polrmt, Pom121l2, Pomgnt1, Pomgnt2, Pomk, Pomp, Pomt1, Pon2, Pop1, Pop4, Pop5, Pop7, Popdc1, Popdc3, Pot1a, Pot1b, Pou2af1, Pou2af3, Pou2f1, Pou2f2, Pou3f1,
Pou3f2, Pou3f3, Pou4f1, Pou4f2, Pou4f3, Pou5f1, Pou6f1, Ppa2, Ppan, Ppara, Ppard, Ppat, Ppcdc, Ppdpf, Ppfia1, Ppfia2, Ppfia3, Ppfibp1, Ppfibp2, Pphln1, Ppia, Ppib, Ppic, Ppid, Ppie,
Ppif, Ppig, Ppih, Ppil2, Ppil3, Ppil4, Ppil6, Ppip5k1, Ppm1a, Ppm1b, Ppm1d, Ppm1e, Ppm1f, Ppm1g, Ppm1h, Ppm1j, Ppm1k, Ppm1l, Ppm1m, Ppme1, Ppox, Ppp1ca, Ppp1cb, Ppp1cc, Ppp1r10,
Ppp1r11, Ppp1r12a, Ppp1r12b, Ppp1r12c, Ppp1r13l, Ppp1r14b, Ppp1r15a, Ppp1r15b, Ppp1r16a, Ppp1r16b, Ppp1r18, Ppp1r1b, Ppp1r21, Ppp1r26, Ppp1r35, Ppp1r36, Ppp1r37, Ppp1r3d, Ppp1r3e, Ppp1r3f, Ppp1r7, Ppp1r8, Ppp1r9a, Ppp1r9b, Ppp2ca,
Ppp2cb, Ppp2r1a, Ppp2r2a, Ppp2r2b, Ppp2r2c, Ppp2r2d, Ppp2r3a, Ppp2r3d, Ppp2r5a, Ppp2r5b, Ppp2r5c, Ppp2r5d, Ppp2r5e, Ppp3ca, Ppp3cb, Ppp3cc, Ppp3r1, Ppp4c, Ppp4r3a, Ppp4r3b, Ppp4r4, Ppp5c, Ppp6c, Ppp6r1, Ppp6r3,
Pprc1, Ppt1, Ppwd1, Pqbp1, Pradc1, Praf2, Prag1, Pramel12, Prc1, Prcd, Prcp, Prdm1, Prdm10, Prdm12, Prdm13, Prdm16, Prdm4, Prdm6, Prdm8, Prdm9, Prdx2, Prdx3, Prdx5, Prdx6, Preb,
Prelid1, Prelid2, Prelid3a, Prelid3b, Prep, Prepl, Prex1, Prf1, Prg3, Prickle1, Prickle3, Prickle4, Prim2, Prima1, Primpol, Prkaa1, Prkaa2, Prkab1, Prkab2, Prkacb, Prkag1, Prkag2, Prkag3, Prkar1a, Prkar1b,
Prkar2a, Prkar2b, Prkca, Prkcb, Prkcd, Prkce, Prkcg, Prkch, Prkcq, Prkcsh, Prkd2, Prkd3, Prkdc, Prkg1, Prkn, Prkrip1, Prkx, Prlr, Prmt2, Prmt3, Prmt5, Prmt6, Prmt7, Prmt9, Prn,
Prnd, Prnp, Prob1, Proc, Procr, Prok1, Prok2, Prom1, Prorp, Prorsd1, Proser1, Proser3, Prox1, Prpf18, Prpf19, Prpf3, Prpf31, Prpf38a, Prpf38b, Prpf39, Prpf4, Prpf40a, Prpf40b, Prpf4b, Prpf6,
Prpf8, Prps1, Prps1l3, Prpsap1, Prpsap2, Prr12, Prr13, Prr14, Prr14l, Prr16, Prr18, Prr3, Prr33, Prr35, Prr36, Prr5l, Prr7, Prrc1, Prrc2a, Prrc2c, Prrg1, Prrg2, Prrt1, Prrt1b, Prrt2,
Prrt4, Prrx1, Prrx2, Prss12, Prss16, Prss23, Prss32, Prss36, Prss40, Prss43, Prtg, Prtn3, Prune1, Prune2, Prx, Prxl2a, Prxl2c, Psap, Psat1, Psd3, Psd4, Psen1, Psen2, Psenen, Psg16,
Psip1, Pskh1, Psma1, Psma2, Psma3, Psma4, Psma5, Psma6, Psmb1, Psmb11, Psmb2, Psmb3, Psmb4, Psmb5, Psmb6, Psmb7, Psmb8, Psmb9, Psmc1, Psmc2, Psmc3, Psmc3ip, Psmc4, Psmc5, Psmc6,
Psmd1, Psmd10, Psmd11, Psmd12, Psmd13, Psmd14, Psmd2, Psmd3, Psmd4, Psmd6, Psmd7, Psmd8, Psmd9, Psme1, Psme2, Psme3, Psme3ip1, Psme4, Psmf1, Psmg1, Psmg2, Psmg3, Psmg4, Pspc1, Psph,
Pstk, Pstpip1, Pstpip2, Ptafr, Ptbp1, Ptbp3, Ptcd1, Ptcd2, Ptcd3, Ptch1, Ptchd1, Ptchd1as, Ptchd3, Ptdss2, Pten, Ptger3, Ptger4, Ptges2, Ptges3, Ptges3l, Ptgis, Ptgr2, Ptgr3, Ptgs1, Ptgs2,
Pth1r, Pth2r, Ptk2, Ptk2b, Ptma, Ptov1, Ptp4a1, Ptp4a2, Ptpa, Ptpdc1, Ptpn1, Ptpn11, Ptpn12, Ptpn13, Ptpn14, Ptpn18, Ptpn2, Ptpn21, Ptpn22, Ptpn23, Ptpn3, Ptpn4, Ptpn5, Ptpn6, Ptpn7,
Ptpn9, Ptpra, Ptprb, Ptprc, Ptprcap, Ptprd, Ptprh, Ptprj, Ptprm, Ptprs, Ptprt, Ptpru, Ptprz1, Ptrh1, Ptrh2, Ptrhd1, Pts, Pttg1ip, Ptx3, Puf60, Pum1, Pum2, Pum3, Pura, Purb,
Pus1, Pus10, Pus3, Pus7, Pus7l, Pusl1, Pvalb, Pvr, Pwp2, Pwwp2a, Pwwp2b, Pxdc1, Pxk, Pxmp4, Pxn, Pycard, Pycr1, Pycr2, Pygb, Pygl, Pygm, Pygo1, Pygo2, Pym1, Pyroxd1,
Pyroxd2, Qars1, Qdpr, Qpctl, Qrfp, Qrfpr, Qrfprl, Qrich1, Qrsl1, Qser1, Qsox1, Qtgal, Qtman, Qtrt1, Qtrt2, R3hcc1, R3hcc1l, R3hdm1, R3hdm2, Rab10, Rab11a, Rab11b, Rab11fip1, Rab11fip4, Rab11fip5,
Rab12, Rab13, Rab14, Rab15, Rab18, Rab1a, Rab1b, Rab21, Rab24, Rab25, Rab26, Rab27a, Rab27b, Rab28, Rab29, Rab2a, Rab2b, Rab30, Rab32, Rab33b, Rab35, Rab36, Rab38, Rab39a, Rab39b,
Rab3a, Rab3b, Rab3c, Rab3d, Rab3gap2, Rab3il1, Rab3ip, Rab40b, Rab40c, Rab43, Rab4b, Rab5a, Rab5b, Rab5c, Rab5if, Rab6a, Rab6b, Rab7, Rab8a, Rabac1, Rabep1, Rabep2, Rabepk, Rabgap1, Rabgap1l,
Rabgef1, Rabggta, Rabl2, Rabl3, Rabl6, Rac1, Rac2, Rac3, Racgap1, Rack1, Rad1, Rad18, Rad23a, Rad23b, Rad50, Rad51, Rad51ap1, Rad51b, Rad51c, Rad51d, Rad52, Rad54b, Rad54l, Rad54l2, Rad9a,
Rad9b, Rae1, Raet1e, Raf1, Rai1, Rai14, Rai2, Ralbp1, Ralgapa1, Ralgapb, Ralgds, Ralgps1, Ralgps2, Raly, Ramac, Ramacl, Ramp1, Ramp2, Ranbp1, Ranbp10, Ranbp2, Ranbp6, Ranbp9, Rangap1, Rap1a,
Rap1gap, Rap1gap2, Rap1gds1, Rap2a, Rap2c, Rapgef1, Rapgef2, Rapgef3, Rapgef4, Rapgef6, Rapgefl1, Raph1, Rapsn, Rara, Rarg, Rars1, Rars2, Rasa1, Rasa3, Rasa4, Rasal1, Rasal2, Rasal3, Rasd1, Rasd2,
Rasef, Rasgef1a, Rasgef1b, Rasgef1c, Rasgrf1, Rasgrf2, Rasgrp1, Rasgrp2, Rasgrp3, Rasgrp4, Rasl10a, Rasl10b, Rasl11a, Rassf1, Rassf2, Rassf4, Rassf5, Rassf7, Raver1, Raver2, Rb1, Rb1cc1, Rbak, Rbbp4, Rbbp5,
Rbbp6, Rbbp7, Rbbp9, Rbfa, Rbfox3, Rbis, Rbks, Rbl1, Rbl2, Rbm12, Rbm12b2, Rbm14, Rbm15, Rbm15b, Rbm17, Rbm18, Rbm19, Rbm22, Rbm24, Rbm25, Rbm26, Rbm27, Rbm3, Rbm33, Rbm34,
Rbm38, Rbm39, Rbm4, Rbm41, Rbm42, Rbm43, Rbm45, Rbm46, Rbm47, Rbm48, Rbm4b, Rbm5, Rbm6, Rbm7, Rbm8a, Rbms2, Rbms3, Rbmx, Rbmxl1, Rbp4, Rbpms, Rbsn, Rc3h1, Rc3h2, Rcan1,
Rcan2, Rcbtb1, Rcbtb2, Rcc1, Rcc1l, Rcc2, Rccd1, Rce1, Rchy1, Rcl1, Rcor1, Rcsd1, Rdh10, Rdh11, Rdh12, Rdh13, Rdh14, Rdh5, Rdm1, Recql, Recql5, Reep2, Reep3, Reep5, Reep6,
Rela, Relb, Relch, Rell1, Rell2, Reln, Relt, Renbp, Reps1, Rer1, Rere, Resf1, Rest, Ret, Retnlg, Retreg1, Retreg2, Retreg3, Retsat, Rev1, Rev3l, Rex1bd, Rexo1, Rexo4, Rexo5,
Rfc1, Rfc2, Rfc3, Rfc4, Rfesd, Rffl, Rfk, Rflnb, Rfng, Rft1, Rftn1, Rfwd3, Rfx1, Rfx2, Rfx3, Rfx4, Rfx5, Rfx6, Rfx7, Rfxank, Rfxap, Rgcc, Rgl1, Rgl2, Rgl3,
Rgma, Rgp1, Rgs1, Rgs10, Rgs11, Rgs12, Rgs14, Rgs18, Rgs19, Rgs2, Rgs20, Rgs3, Rgs6, Rgs7, Rgs9, Rgs9bp, Rhbdd1, Rhbdd2, Rhbdd3, Rhbdf1, Rhbdf2, Rhbdl3, Rhcg, Rhd, Rheb,
Rhebl1, Rhoa, Rhob, Rhobtb1, Rhobtb2, Rhof, Rhog, Rhoh, Rhoj, Rhoq, Rhot1, Rhot2, Rhpn1, Rhpn2, Ric1, Ric8a, Rida, Rif1, Rilp, Rilpl2, Rimkla, Rimklb, Rims1, Rims2, Rims4,
Rin3, Ring1, Rinl, Rint1, Riok1, Riok2, Riok3, Riox1, Riox2, Ripk1, Ripk2, Ripk3, Ripk4, Ripor1, Ripor2, Ripor3, Ripply2, Ripply3, Rit1, Rita1, Rlf, Rmc1, Rmdn1, Rmdn3, Rmi1,
Rmnd1, Rmnd5a, Rmnd5b, Rmp64, Rnase12, Rnase4, Rnase6, Rnaseh1, Rnaseh2a, Rnaseh2b, Rnaseh2c, Rnasek, Rnasel, Rnd1, Rnd2, Rnd3, Rnf10, Rnf103, Rnf11, Rnf111, Rnf113a1, Rnf114, Rnf115, Rnf121, Rnf122,
Rnf123, Rnf126, Rnf128, Rnf13, Rnf130, Rnf135, Rnf138, Rnf139, Rnf14, Rnf141, Rnf144a, Rnf144b, Rnf145, Rnf146, Rnf149, Rnf150, Rnf152, Rnf157, Rnf166, Rnf167, Rnf168, Rnf169, Rnf170, Rnf181, Rnf185,
Rnf187, Rnf19b, Rnf2, Rnf207, Rnf208, Rnf212, Rnf213, Rnf214, Rnf215, Rnf216, Rnf217, Rnf220, Rnf227, Rnf24, Rnf25, Rnf26, Rnf31, Rnf38, Rnf39, Rnf4, Rnf40, Rnf41, Rnf43, Rnf44, Rnf5,
Rnf6, Rnf7, Rnf8, Rnft2, Rngtt, Rnh1, Rnmt, Rnpc3, Rnpep, Rnpepl1, Rnps1, Ro60, Robo2, Robo3, Rock1, Rock2, Rogdi, Rom1, Romo1, Ropn1l, Rora, Rorc, Rp2, Rpa1, Rpa3,
Rpain, Rpap1, Rpap2, Rpe, Rpf1, Rpf2, Rpgrip1, Rpgrip1l, Rph3a, Rpia, Rpl10, Rpl10a, Rpl11, Rpl12, Rpl13, Rpl13a, Rpl14, Rpl15, Rpl17, Rpl18, Rpl18a, Rpl19, Rpl21, Rpl22, Rpl22l1,
Rpl23, Rpl23a, Rpl24, Rpl26, Rpl27, Rpl27a, Rpl28, Rpl29, Rpl3, Rpl30, Rpl31, Rpl32, Rpl34, Rpl35a, Rpl36, Rpl36a, Rpl37, Rpl37a, Rpl38, Rpl39, Rpl4, Rpl41, Rpl5, Rpl6, Rpl7,
Rpl7a, Rpl7l1, Rpl8, Rpl9, Rplp0, Rplp1, Rplp2, Rpn1, Rpn2, Rpp14, Rpp21, Rpp25l, Rpp30, Rpp38, Rprd1a, Rprd1b, Rprd2, Rps10, Rps11, Rps12, Rps13, Rps14, Rps15, Rps15a, Rps16,
Rps17, Rps18, Rps19, Rps19bp1, Rps2, Rps20, Rps21, Rps23, Rps24, Rps25, Rps26, Rps27, Rps27a, Rps27l, Rps28, Rps29, Rps3, Rps3a1, Rps4x, Rps5, Rps6, Rps6ka1, Rps6ka2, Rps6ka3, Rps6ka4,
Rps6ka5, Rps6kb1, Rps6kb2, Rps7, Rps8, Rps9, Rpsa, Rptor, Rpusd2, Rpusd3, Rpusd4, Rrad, Rraga, Rragb, Rragc, Rragd, Rras, Rrbp1, Rreb1, Rrh, Rrm1, Rrm2, Rrm2b, Rrn3, Rrp1,
Rrp12, Rrp15, Rrp1b, Rrp36, Rrp7a, Rrp8, Rrp9, Rrs1, Rsad1, Rsad2, Rsbn1, Rsbn1l, Rsf1, Rsl1, Rsl1d1, Rsl24d1, Rsph14, Rsph3b, Rsph9, Rspo1, Rspo3, Rspo4, Rspry1, Rsrc1, Rsrc2,
Rsrp1, Rsu1, Rtca, Rtcb, Rtel1, Rtf1, Rtf2, Rtkn, Rtl4, Rtn1, Rtn2, Rtn3, Rtn4, Rtn4ip1, Rtn4r, Rtn4rl2, Rtp4, Rtraf, Rttn, Rubcn, Rubcnl, Rufy1, Rufy2, Rufy4, Rundc1,
Runx1t1, Runx2, Runx3, Rusc1, Rusc2, Rusf1, Ruvbl1, Ruvbl2, Rwdd1, Rwdd2b, Rwdd3, Rwdd4a, Rxra, Rxrb, Rxrg, Rxylt1, Rybp, Ryr1, Ryr3, S100a1, S100a11, S100a2, S100a3, S100a4, S100a6,
S100pbp, S1pr1, S1pr5, Saal1, Sac3d1, Sack1d, Sack1f, Sack1g, Sacm1l, Sacs, Sae1, Safb, Safb2, Sag, Sall2, Sall3, Samd1, Samd13, Samd14, Samd15, Samd3, Samd4, Samd5, Samd8, Samd9l,
Samhd1, Samm50, Samsn1, Samtor, Sanbr, Sap30, Sap30bp, Sap30l, Sapcd1, Sar1a, Sar1b, Saraf, Sardh, Sarm1, Sarnp, Sart1, Sart3, Sash1, Sash3, Sass6, Sat1, Satb1, Satb2, Sav1, Saxo2,
Saxo6, Sbds, Sbf1, Sbk1, Sbk2, Sbno2, Sbspon, Sc5d, Scaf11, Scaf4, Scaf8, Scai, Scamp2, Scamp3, Scamp4, Scamp5, Scand1, Scap, Scara3, Scarb1, Scarb2, Sccpdh, Scd1, Scel, Scfd1,
Scfd2, Scg3, Scg5, Scgb1c1, Scimp, Sclt1, Scly, Scml4, Scn1a, Scn1b, Scn2b, Scn3a, Scn4b, Scn5a, Scn8a, Scnm1, Scnn1b, Scnn1g, Sco1, Sco2, Scoc, Scp2, Scpep1, Scrib, Scrn2,
Scrn3, Scrt1, Scrt2, Scube1, Scube2, Scube3, Scyl2, Scyl3, Sdad1, Sdc3, Sdc4, Sdcbp, Sdccag8, Sde2, Sdf2, Sdf2l1, Sdf4, Sdha, Sdhaf2, Sdhaf3, Sdhb, Sdhc, Sdhd, Sdk1, Sdk2,
Sdr39u1, Sdr42e1, Sec11a, Sec13, Sec14l1, Sec14l2, Sec16a, Sec22a, Sec22b, Sec22c, Sec23a, Sec23b, Sec23ip, Sec24a, Sec24b, Sec24d, Sec31a, Sec61a1, Sec61a2, Sec61b, Sec61g, Sec62, Sec63, Secisbp2, Secisbp2l,
Sel1l, Sel1l3, Selenbp1, Selenof, Selenoh, Selenoi, Selenok, Selenom, Selenon, Selenoo, Selenop, Selenos, Selenot, Selenow, Sell, Selplg, Sem1, Sema3a, Sema3b, Sema3c, Sema3d, Sema3f, Sema4a, Sema4b, Sema4c,
Sema4d, Sema5b, Sema6a, Sema6b, Sema6d, Sema7a, Senp1, Senp2, Senp3, Senp5, Senp8, Sephs1, Sephs2, Sepsecs, Septin1, Septin10, Septin11, Septin2, Septin3, Septin6, Septin7, Septin8, Septin9, Serac1, Serbp1

Transcription factor: Cbx7 (chromobox 7)
